Factor: INSR (insulin receptor)
Species: Homo sapiens
Database: ChIP-Atlas target genes
Method: ChIP-seq peaks within 1 kb of the transcription start site, averaged over public experiments; at most 1,000 genes are listed

Genes ranked by mean peak score (1000):
ST3GAL2, IFRD2, PANK4, UCKL1, TCEA2, TSNAXIP1, RANBP10, FEM1A, CALCOCO1, CHMP4B, UNK, DDX23, BANP, GSPT1, AP2S1, PNKD, AAMP, STAU1, BOD1, TIMM22, NUDCD1, CLPB, C1orf159, USP48, NPRL2,
CYB561D2, PPRC1, FBXL19, KBTBD6, ZFYVE1, CRTC2, PHF12, ZNF337, KBTBD7, NTAN1, TMTC3, CEP290, PRCC, HIKESHI, SCNM1, LYSMD1, TMEM115, CALR3, C19orf44, PEMT, PHF13, PAFAH2, INTS9, HMBOX1, VCPIP1,
C8orf44-SGK3, WDPCP, MDH1, MAD2L1BP, GTPBP2, TFPT, PRPF31, DYNC1I2, GTF2H4, STK25, CLEC16A, SCAF1, TIMM21, FBXO15, ZSCAN22, SMARCAL1, CTF1, TBX6, ZNF605, CAPN15, ZNF133, DFFA, TSSC4, RTEL1, CTDP1,
KMT2B, MICOS13, HSD11B1L, UBQLN4, LAMTOR2, AHCYL2, CCP110, PHB1, IFTAP, MED15, MMACHC, CCDC163, DERL1, INVS, ERP44, ZNF444, ZFYVE19, DNAJC17, BTRC, NMT1, DCAKD, NEDD8-MDP1, NEDD8, GMPR2, SMPD3,
ORMDL3, MAF1, GFUS, PPP1R13L, TTC33, WNK1, CCDC90B, FASTKD1, FBXO48, APLF, HTRA2, FBXW11, HSPH1, ASXL1, COPS7B, RPGRIP1L, FTO, RANGAP1, GPANK1, CSNK2B, NUDT13, WBP2, SFSWAP, TFEB, CAPN10,
TSC2, NTHL1, FAM222A, VIPAS39, AHSA1, NCLN, TTC13, CCDC146, ZBTB7A, PDE6D, RAB1A, TPGS1, NOP14, GRK4, GATB, ZNF225, CTU1, WDR46, PFDN6, LARS1, C19orf53, VPS50, HEPACAM2, SLC4A2, CDK5,
PHF23, DSTYK, RPIA, TMEM59, RPL32, GPT2, ZNF343, MRPL24, AP2M1, GARS1, PPP1R12C, GSK3A, RPP40, WDR74, TMEM245, TNFAIP1, IFT20, MAX, ZFYVE28, FAM193A, CFAP99, ELOC, NUTF2, CENPT, TMEM43,
CHCHD4, TRAF7, WDR87, SIPA1L3, UBR2, TRAPPC3, GALM, PPP1R12B, ZNF140, TAF4, CDK8, ZSWIM9, LIG1, LTA4H, SOX6, C11orf58, GINS3, RIC8B, ZNF56P, SYMPK, FOXA3, TMEM160, TRAK2, STRADB, CIC,
BIRC5, USP35, SNX17, KCTD21, EIF2B4, RBL1, WASF1, CDC40, CEP128, PSMD11, LUC7L, TMEM258, FEN1, RALGAPA2, DESI2, SH2D6, SUFU, ACTR1A, ABCF2, MTRF1, FBXO46, BUB3, MXI1, FAM53C, CDC25C,
RNF187, FCSK, LCORL, THRAP3, HSP90B1, SIRT4, SMIM13, SETD1A, ING3, PANK3, PREPL, CAMKMT, DDX49, COPE, VAPA, RABAC1, FIS1, ZBTB4, POLR2A, BICD2, RNASEH2C, RALBP1, SUGP1, MAU2, LETM1,
MGRN1, GTF2I, RPS7, GPBP1L1, BUB1B, ZNF223, ZNF37A, TMEM208, FBXL9P, ZNFX1, AHCTF1, RAD51AP1, FERRY3, TARBP2, HSPA13, SNX16, PTCD3, POLR1A, SRSF7, PEX26, PLEKHA1, DPM3, CFL1, ZNF420, ZMAT5,
UQCR10, SLC35B4, ZNF500, SERPINI1, PDCD10, CANT1, SEC11C, CCDC150, FAM168A, PSMC3, SMARCE1, HBP1, ZUP1, ZNF227, RPL18A, SYT5, SCRIB, PABPC1, ZNF436, TIMM13, PNPLA6, SETMAR, SDCCAG8, CEP170, RAB29,
CNOT4, HARBI1, ATG13, SAP30, SLC38A9, ATG4C, ZNF169, PES1, NCOA3, MPI, ZNF189, MRPL50, MITF, ZNF224, ZGPAT, ARFRP1, SIRT2, NFKBIB, MEN1, DNM1L, WRNIP1, CEP97, CDK5RAP1, TMEM69, THYN1,
ACAD8, ZNF165, ZW10, TRABD, ADO, SLC25A19, GGNBP2, UBAC1, ZNF354A, NAPB, DUS3L, TMEM127, RAB3C, OSCAR, NDUFA3, CIAO1, QTRT2, CCDC191, NHLRC2, DCLRE1A, AURKAIP1, ZCCHC8, SNAPC3, DGAT1, SCAMP4,
GTF2A1, ADAT3, TOB1, ATP5F1D, ZNF527, MED11, ZNF383, MRPL44, PIGU, MED23, ZNF112, NDUFS3, KBTBD4, SOCS1, GPR137, THAP11, DNAJB1, CDK9, MTRNR2L2, CNPY2, IFT70A, SEL1L, GID4, ATPAF2, SMUG1,
VRK1, EDEM2, TMEM150A, FBXO8, CEP44, SPATC1L, IZUMO1, VKORC1, TACO1, P4HA1, SRSF2, MFSD11, HEXIM1, POLDIP3, IFT70B, ABCB8, BRPF1, TMEM101, ZNF529, ZNF419, PA2G4, JRK, STX16, CIAO2A, AHCY,
ZNF554, CSRNP2, ERRFI1, MKNK2, SNAI1, COX7C, NAA38, CYB5D1, PHLPP1, DAAM1, MAT2A, ZNF226, POLR1G, ZNF143, POLR1B, AKIRIN2, BRMS1L, GDAP1, MARS1, ARHGAP9, UBE2V1, AMMECR1L, ING1, MORF4L1, RPS12,
MYLIP, MAMSTR, NFXL1, RSRP1, CWC22, ZSCAN5A, CNOT1, TERF2, ZNF354B, DNAAF3, RAB30, SYNGR4, TAF8, YWHAG, ZNF850, TXNDC9, EIF5B, ACP6, ZNF45, CHCHD3, RTTN, ITPR1, TRPC4AP, SNRPB2, TAF6,
CNPY4, ZNF221, USP40, ARL6IP1, SDC4, SRSF6, ZNF749, C12orf57, RPS20, EIF4A3, SNX27, B3GALNT2, REXO2, NMNAT1, LZIC, FN1, BAIAP2, CMPK1, NFKBIZ, RDH14, NOP16, HIGD2A, RPLP2, CLDND1, PPP1R37,
VASN, PRDM15, ARL1, ZNF235, RPL3, UQCC4, NEU1, FAM185A, TMEM102, DNAJB12, CALM1, ZNF550, VTI1B, HIRIP3, MTRNR2L8, POLK, LSR, CERT1, CLP1, ABRAXAS2, H4C12, PPP2R5B, LIN37, DNAJC25-GNG10, DNAJC25,
SEC61A1, DCAF1, SLC7A5, HRK, H4C15, H4C14, RPL26L1, WAPL, RBM6, CAND1, RPL15, NKIRAS1, ZNF773, CSDE1, SNRNP35, HEXIM2, TOR1AIP1, BOLA1, GEMIN6, TXNDC11, APOB, H4C3, ZNF230, POLR3D, KDM4A,
RBM41, INTS6, PRKN, PACRG, POLRMT, HSPA1B, TOB2, IFRD1, ELF3, PGM2L1, FOXQ1, KBTBD8, UGDH, MRPL21, IGHMBP2, RBL2, PRORP, PPP2R3C, DDIT4, DCAF10, ATP5PO, DHX30, RPS3, ZNF24, RPP30,
CEBPA, ANO10, ABLIM2, ABHD5, RPL12, LRSAM1, NRDE2, BRD2, JPT1, GGPS1, ARID4B, CNIH4, WDR24, KCTD5, NRL, USP30, KRT8, CHD8, ID2, TMEM186, PMM2, RPS6KB2, ARMC8, SP2, METTL26,
ZNF32, UBE3B, SLC35H1, SMG8, PEX3, ADAT2, TUBB3, CHCHD6, MRPS31, HNRNPAB, RAD51B, DHX33, CMSS1, RHOB, ZBTB37, RAB5C, GLUL, FYCO1, IER3, DPH2, AGMAT, MYBL1, GPR108, ZNF26, SNRPD3,
LHPP, GUCD1, ZNF570, ZNF569, N4BP2L2, TIAL1, TRDMT1, ACSF3, ZNF2, WRAP53, TP53, NICN1, BMS1, CX3CL1, SMG7, RPL8, TRIM23, TRAPPC13, SHLD3, EIF4G2, INO80D, TMED5, CCDC18, ALKBH3, TM9SF4,
NXF1, MRPL19, PRKD3, EDN1, PRMT6, FRA10AC1, UFD1, CDC45, RPL23A, DPF1, MRPL54, APBA3, FNTB, WDFY2, B4GALT7, MICALL2, PABPC4, NET1, SLC16A3, NUTM2E, HAAO, H1-10, DKK1, ZNF565, ZNF146,
JUNB, ZRANB3, R3HDM1, BNIP3, ABCC5, SRARP, RBBP9, MRPS26, COA3, CNTD1, ZNF302, POGLUT2, BIVM, TSACC, CCT3, KIF20A, BRD8, WASHC4, UBE2S, RPS26, PPP6C, IKZF5, ACADSB, KAT7, JOSD2,
ZNF451, ACLY, ARL4D, SRSF3, ZFP91, MRPS22, MEA1, LPXN, KLHDC3, AGAP1, TIGD1, EIF4E2, LRRC45, CENPX, SLX1B, SLX1A, BOLA2B, BOLA2, AMD1, EMSY, HAPSTR1, CARS1, STARD10, NUP153, RPP21,
THTPA, SF3A3, EIF2D, ZNF181, ZNF341, GADD45B, SOD2, PSMD2, ARID5A, MSX1, HEXB, EIF1AD, BANF1, GNAS, FSCN1, SLC38A2, CDCA8, AIRIM, TOR2A, SLC7A6OS, PRMT7, DNAJC18, NR0B2, ELP6, ZKSCAN2,
MED27, TRMT1L, SWT1, SLC38A7, CYLD, NOS3, CITED2, DEPP1, KRABD5, TFAP4, RFX1, TOR1AIP2, C2orf42, LMNA, ZNF180, IL15RA, GPKOW, CALM2, TEFM, ZSCAN20, ZNF628, VEZT, FGD6, BCORL1, ZFHX2,
HAUS6, FABP1, CTSB, AKAP8, GTF3C3, ENOX2, ASH1L, REXO1, NFATC2IP, FBXO9, RPS13, ZNF583, BFAR, PRDX1, HSBP1, EIF1B, TMEM242, NSFL1C, BAMBI, AAR2, ZNF530, NCDN, KIAA0319L, HES6, COX16,
STMN1, PSMF1, ZNF416, HSPA1L, HSPA1A, TOP3A, TM7SF2, SMCR8, PDE12, PPP1R7, PASK, PSENEN, LRRC47, TCP1, STX11, MRPL18, EIF2S2, DPY19L4, C10orf143, ZNF862, ZNF324B, SUPT7L, SLC4A1AP, RBM38, MRTO4,
EMC1, CHAC2, ARMH3, NR1H3, ACP2, ID1, RAB8B, ZFAND5, SYNJ2BP-COX16, SYNJ2BP, PCK2, TMEM94, DDX5, CEBPB, SPDYE14, SPDYE10, ZC3H11A, SUCLG1, CREBRF, SPC25, NDUFAF3, DALRD3, ZNF274, KATNAL1, ABCD4,
SF3B6, POMT2, GSTZ1, FAM228B, DMAP1, ZCWPW1, MEPCE, TUBA1A, ESCO2, SF3B5, RPS27A, FUS, CLHC1, ZNF155, SLC1A5, ZNF17, VEGFA, PPIL2, ZNF425, ZNF398, UBL7, BABAM1, PRR14, KANSL1, GAPVD1,
DCAF11, TERF1, SAP130, MEX3A, EIF4A2, CCZ1B, MTIF2, RPTOR, DDX1, TMEM214, TLE4, PRKCI, LMAN2, POR, MVD, RBBP5, CCND1, STRN, KMT5B, ADSS2, FTL, HSP90AB1, ATP1B1, CCDC28A, IRF2BP1,
ZNF805, SMG5, SERBP1, LMNB2, NME1-NME2, NME1, HDAC8, EIF3CL, EIF3C, EHMT2, C2, ZNF211, TEPSIN, SRRM2, NDUFAF8, ZNF584, SNRPB, R3HCC1L, DYNLL1, CDCA7, UFSP2, THOC6, HCFC1R1, ACADVL, ZNF331,
ZDHHC14, OTUD4, EXOSC8, PRRG2, NOSIP, ISY1-RAB43, ISY1, AGK, TRIP4, SSR3, IDI1, WDTC1, SAMD12, PRKCQ, RAB5IF, KLHL21, SOCS5, CDC25A, CCNT2, ZNF691, MIIP, EIF4EBP1, DYNLL2, CTIF, UBE2N,
PAF1, NR6A1, CMAS, TOMM40, INPP5B, HMGCL, VPS52, RPS18, LZTR1, CCDC77, H4C11, HEATR5A, ZNF567, DCP1A, TOP3B, SEC23A, RNASEH2A, PUS3, DDX25, XPOT, UBC, TELO2, ZNF76, NUCB1, KMT2A,
C3, SLC20A1, GMPPA, CBX1, MRPL3, YWHAQ, SLC27A4, PRPF4, OAZ3, MRPL9, CDC26, SUPT3H, APOA1, JTB, CLU, PPME1, POFUT1, PLAGL2, C2CD3, ITGB1, SMURF2, ZNF134, FDPS, ZNF268, EXOSC4,
SOX9, RAB1B, CCAR2, PLEKHM3, ELOB, ATP5MF-PTCD1, ATP5MF, NDE1, MARF1, HECW2, TSLIG3B, DENND1A, ANXA4, AAK1, SPECC1, MTMR9, DYNC2LI1, RPL7A, MED22, KAT6A, SKIC2, NELFE, FHIT, C16orf86, LDHA
